GO term: medium-chain fatty acyl-CoA hydrolase activity
Species: Homo sapiens
Database: Gene Ontology annotations
Description: Catalysis of the reaction: a medium-chain fatty acyl-CoA + H2O = a medium-chain fatty acid + CoA + H+. A medium-chain fatty acid has an aliphatic tail containing 6 to 12 carbons.
Identifier: GO:0052815
Parent terms: is a fatty acyl-CoA hydrolase activity
Aspect: molecular function
Evidence codes: IDA direct assay; IEA electronic annotation

Genes annotated directly (2):
- ACOT8 (acyl-CoA thioesterase 8): enables, IDA PMID:9153233; IDA PMID:9299485; IEA
- BAAT (bile acid-CoA:amino acid N-acyltransferase): enables, IDA PMID:12810727; IEA

Genes annotated directly: enables, IEA (12):
ACOT9 THEM4 ACOT13 ACOT12 ACOT7 ACOT11 ACOT2 ACOT1 ACAA2 MBLAC2 OLAH ACOT4
